# ELAVL3

Organism: Homo sapiens
Source: Harmonizome dataset Pathway Commons Protein-Protein Interactions
Set type: interacting protein
Association: protein-protein associations from low-throughput or high-throughput protein-protein interaction data
Measurement: association by data aggregation

ELAV like neuron-specific RNA binding protein 3. A member of the ELAVL protein family, ELAV-like 3 is a neural-specific RNA-binding protein which contains three RNP-type RNA recognition motifs. The observation that ELAVL3 is one of several Hu antigens (neuronal-specific RNA-binding proteins) recognized by the anti-Hu serum antibody present in sera from patients with paraneoplastic encephalomyelitis and sensory neuronopathy (PEM/PSN) suggests it has a role in neurogenesis. Two alternatively spliced transcript variants encoding distinct isoforms have been found for this gene. [provided by RefSeq, Jul 2008] (NCBI Entrez Gene Database, 1995)

Genes (10):
A2M, CDC37, ECSIT, ELAVL2, EWSR1, MAST1, NOS3, RNF32, SUMO1, UBC

Link: http://www.ncbi.nlm.nih.gov/gene/1995
